# transforming growth factor beta receptor activity, type III

Organism: Bos taurus
Source: Gene Ontology annotations
Aspect: molecular function
Evidence codes: IEA electronic annotation

Combining with transforming growth factor beta to initiate a change in cell activity; facilitates ligand binding to type I and type II TGF-beta receptors.

Genes annotated directly (1):
- TGFBR3 (transforming growth factor beta receptor 3): enables, IEA

Identifier: GO:0070123
Synonyms: type III TGF-beta receptor activity; type III TGFbeta receptor activity; type III transforming growth factor beta receptor activity
Parent terms: is a transforming growth factor beta receptor activity
